LINC01641
Homo sapiens, Enrichr library lncHUB lncRNA Co-Expression

Set type: genes whose expression correlates most with the named gene across public RNA-seq samples
Resource: https://amp.pharm.mssm.edu/lnchub/

Genes (100):
- LRRC75A (leucine rich repeat containing 75A)
- RPS21 (ribosomal protein S21)
- UFSP1 (UFM1 specific peptidase 1)
- RPS10 (ribosomal protein S10)
- THG1L (tRNA-histidine guanylyltransferase 1 like)
- TIMM13 (translocase of inner mitochondrial membrane 13)
- MFSD2B (MFSD2 lysolipid transporter B, sphingolipid)
- NOP16 (NOP16 nucleolar protein)
- RPL10A (ribosomal protein L10a)
- BOLA2 (bolA family member 2)
- NOB1 (NIN1 (RPN12) binding protein 1 homolog)
- LSM7 (LSM7 homolog, U6 small nuclear RNA and mRNA degradation associated)
- RPL39 (ribosomal protein L39)
- MRPL12 (mitochondrial ribosomal protein L12)
- RPS8 (ribosomal protein S8)
- NXT1 (nuclear transport factor 2 like export factor 1)
- RPS10-NUDT3 (RPS10-NUDT3 readthrough)
- RPS18 (ribosomal protein S18)
- RPS12 (ribosomal protein S12)
- UXT (ubiquitously expressed prefoldin like chaperone)
- TIMM8B (translocase of inner mitochondrial membrane 8 homolog B)
- RPP21 (ribonuclease P subunit p21)
- NBEAL1 (neurobeachin like 1)
- URGCP-MRPS24 (URGCP-MRPS24 readthrough)
- RPL37A (ribosomal protein L37a)
- SNRPG (small nuclear ribonucleoprotein polypeptide G)
- RPL12 (ribosomal protein L12)
- RPL36 (ribosomal protein L36)
- LYRM4 (LYR motif containing 4)
- RPL36A (ribosomal protein L36a)
- RPL36A-HNRNPH2 (RPL36A-HNRNPH2 readthrough)
- NPM3 (nucleophosmin/nucleoplasmin 3)
- ABT1 (activator of basal transcription 1)
- SNRPC (small nuclear ribonucleoprotein polypeptide C)
- RPL21 (ribosomal protein L21)
- EXOSC4 (exosome component 4)
- ZNF593 (zinc finger protein 593)
- PAM16 (presequence translocase associated motor 16)
- ZNF581 (zinc finger protein 581)
- MRPS34 (mitochondrial ribosomal protein S34)
- RPS6 (ribosomal protein S6)
- MRPL11 (mitochondrial ribosomal protein L11)
- ROMO1 (reactive oxygen species modulator 1)
- RSPH9 (radial spoke head component 9)
- BOLA2B (bolA family member 2B)
- COMMD1 (copper metabolism domain containing 1)
- SMIM26 (small integral membrane protein 26)
- RPP25L (ribonuclease P/MRP subunit p25 like)
- RPL18 (ribosomal protein L18)
- RPL27 (ribosomal protein L27)
- RPS3A (ribosomal protein S3A)
- RPS14 (ribosomal protein S14)
- RPL8 (ribosomal protein L8)
- PTRHD1 (peptidyl-tRNA hydrolase domain containing 1)
- SELENOH (selenoprotein H)
- NLE1 (notchless homolog 1)
- POLR1C (RNA polymerase I and III subunit C)
- ZNF511 (zinc finger protein 511)
- POLR1H (RNA polymerase I subunit H)
- TIMM9 (translocase of inner mitochondrial membrane 9)
- CHCHD5 (coiled-coil-helix-coiled-coil-helix domain containing 5)
- TRIM39-RPP21 (TRIM39-RPP21 readthrough)
- RPL35 (ribosomal protein L35)
- TMEM160 (transmembrane protein 160)
- ZNF771 (zinc finger protein 771)
- RPSA (ribosomal protein SA)
- RPS13 (ribosomal protein S13)
- RPS15 (ribosomal protein S15)
- NHP2 (NHP2 ribonucleoprotein)
- TRAPPC5 (trafficking protein particle complex subunit 5)
- RPS5 (ribosomal protein S5)
- EXOSC5 (exosome component 5)
- SF3B5 (splicing factor 3b subunit 5)
- RPS9 (ribosomal protein S9)
- RPL29 (ribosomal protein L29)
- RPS29 (ribosomal protein S29)
- MRPL23 (mitochondrial ribosomal protein L23)
- MRPS24 (mitochondrial ribosomal protein S24)
- RPL27A (ribosomal protein L27a)
- ATG10 (autophagy related 10)
- ETV2 (ETS variant transcription factor 2)
- NOSIP (nitric oxide synthase interacting protein)
- EEF1B2 (eukaryotic translation elongation factor 1 beta 2)
- RPL18A (ribosomal protein L18a)
- UQCC3 (ubiquinol-cytochrome c reductase complex assembly factor 3)
- SHLD1 (shieldin complex subunit 1)
- FAU (FAU ubiquitin like and ribosomal protein S30 fusion)
- RPS3 (ribosomal protein S3)
- HMBS (hydroxymethylbilane synthase)
- NDUFAF2 (NADH:ubiquinone oxidoreductase complex assembly factor 2)
- RPS27 (ribosomal protein S27)
- BOLA2-SMG1P6 (BOLA2-SMG1P6 readthrough)
- LSM2 (LSM2 homolog, U6 small nuclear RNA and mRNA degradation associated)
- PPIAL4F (peptidylprolyl isomerase A like 4F)
- TIMM10 (translocase of inner mitochondrial membrane 10)
- NAA10 (N-alpha-acetyltransferase 10, NatA catalytic subunit)
- TIPIN (TIMELESS interacting protein)
- MRPS18A (mitochondrial ribosomal protein S18A)
- RPS11 (ribosomal protein S11)
- CLPP (caseinolytic mitochondrial matrix peptidase proteolytic subunit)
